Organism: Homo sapiens
Source: DisGeNET, all sources
Class: Disease or Syndrome

Score 0.3 or more (4):
LAMB3, LAMC2, LAMA3, ITGB4

Score 0.1 to 0.3 (2):
ITGA6 MIR4260

Disease: Herlitz Disease
UMLS: C0079683
